Organism: Homo sapiens
Source: Enrichr library Virus-Host PPI P-HIPSTer 2020
Set type: human proteins that interact, or are predicted to interact, with a virus or viral protein
Resource: http://phipster.org/

Genes (555):
BANK1, PRKACA, ANKRD34B, AURKA, TRIO, ANKRD34C, NUDT12, AURKC, GRB2, MAPK6, TUBB6, CDK15, ANKRA2, STK32A, MYO16, TUBB4A, STK24, TUBB4B, SOWAHA, LHX8, PRKCQ, ASPG, TRPC6, DCLK3, ACAP1,
ANKRD26, RASGRP4, POTEM, RCOR1, CHUK, PAK3, TRPV5, PPP1R16B, NFAT5, TP73, ANKRD65, BCL3, ANKRD61, NEK10, BAG3, ISL1, RPS3, ANKZF1, MELK, ANKRD45, ESPNL, TNNI3K, RNF113B, CSNK2A1, MAPKAPK3,
DYRK1A, CAMKK1, YWHAB, MAST4, ANKRD22, SIK3, AKT3, CIT, NEK4, CASP5, CLK4, YWHAE, ANKRD36, AGAP3, INVS, SHANK3, TRPV4, ANKRD19P, TUBB2A, ASB12, ANKRD66, TAP2, RPS6KC1, EP300, MAK,
NEK8, ASB10, GIT1, CLPB, BRSK1, PDGFRB, PNCK, RAD23B, RAI14, ABTB2, TUBB, EHMT2, TSSK3, SCYL2, FYN, PPP1CA, SMAP2, DGKZ, ANKRD36B, NFKBIB, RBX1, NIM1K, PRKX, CCDC144CP, VCAM1,
NFKBIZ, POTEC, CASP9, CASP12, MAPK13, CDKL4, GRK2, DCLK1, ANKRD28, ANKRD37, Q5T2P9, ANKRD2, PHKG2, CAMTA2, TRPV6, PIM3, CCDC144A, ETV5, UACA, MTPN, CAPZB, MAPK11, ASB1, MAP3K13, ZDHHC13,
TUBB1, ANKLE2, GSK3A, CSNK1D, NOTCH4, ASB7, PPP1R27, ANKRD23, ANKRD42, MAPK14, PRKG1, ANKRD11, RPS6KA4, PPP1CB, CUL1, PTK6, ANKRD39, ASAP3, SUMO1, ESPN, STK25, CASP2, GATA6, NFKBIL1, RFXANK,
ASB13, Q5SRD3, PRKACB, PSKH1, CASP4, SOWAHC, CDK16, DZANK1, YWHAG, LRRK2, IRAK2, ASAP2, PDPK1, PRKCH, ANKRD55, TBCK, IBTK, AGAP7P, ACVR1C, NFKBID, AGAP6, ANKS3, OSBPL1A, TUBA1A, PPP1R13L,
MAST1, CDK4, PLS3, TRPC4, ASB3, TSSK2, ANKRD30B, ANKRD50, STK35, A8MYG8, PIK3AP1, REL, TRPC5, TONSL, ANKFY1, PRPF19, RNF5, ANKRD18B, CTNNB1, TRANK1, TLK2, CDKN2D, PPP1CC, PRICKLE2, LATS1,
STK40, TOM1L2, RIPK4, RBBP6, YWHAH, TANC2, ANKRD20A5P, ANKRD54, STYK1, ASZ1, OXSR1, SKP1, CDK5, TRPA1, ATM, ANKRD20A1, LMCD1, EGFR, ANKRD30A, USH1G, SNRK, CDK2, ANKRD9, AGAP4, ANKAR,
CCDC87, ASB16, SIK1, PIM2, STX3, PPP2CA, RPL24, MAPK8, TUBA1B, MAPK7, ASB2, SUMO2, IRAK1, KIDINS220, CDKN2B, TRPV3, CDK8, ANKS4B, LIMD1, UBD, NFKB2, ANKS1B, NFKB1, PLEC, MAPK1,
RNASEL, SGK2, CDK11A, ANKLE1, MAPK15, SHANK1, SCEL, CAPZA1, MAP3K8, FTH1P19, ANKRD29, MAPK3, ARHGEF28, TUBA4A, RSKR, DYRK3, MAP3K1, SOWAHB, NEK9, ASB15, POTEE, PRKCB, ACAP2, STX2, DAPK3,
ANKRD26P1, TUBB3, AKT1, TRIM10, ANKRD34A, ESR1, PLA2G6, AGAP1, ANKRD33B, ANKRD53, GSK3B, MINK1, ERG, PPP1R12A, PLK2, PRKAA1, ASB11, NEK6, CASP10, HSPA8, ETS1, RPS6KA1, NLK, ANKRD17, BCORL1,
ABTB3, TNKS2, GLS2, TUBA3E, MSN, NRARP, KANK1, IGF1R, ANKRD60, CLK2, MAP4K1, ANKMY2, POTEJ, ANKMY1, TRIM5, STK33, STK3, TANC1, PRKACG, ARAP1, MIB2, MIB1, STK17A, POTEB, ANKRD13B,
POTED, CDKL3, ANKRD10, YWHAZ, ERF, TP53BP2, FTMT, ERBB2, CLIP4, RELA, POTEG, PSMC1, PAK2, ANKRD7, ANKRD27, GABPB1, PSMD10, TRPV1, PRKG2, TARS1, MID1, ASB8, TRPV2, POTEF, LRRK1,
ILK, EZR, GIT2, TUBA1C, ANKRD1, CTTNBP2, NUAK1, PXN, AGAP5, HIPK4, PRKCD, CASKIN2, DAPK1, MAST3, CSNK1A1, ANKRD33, DYRK2, STAT1, ABTB1, IKBKB, ADAP1, ANKS6, CUL3, SFN, PLK1,
GRK6, RPS6KL1, KANK3, NFKBIA, CDK6, TNKS, CDKL5, ANKRD40, PPP1R12C, ANKRD35, LIMS2, HECTD1, PLK3, ANKRD20A3P, ERBB4, TP53, YWHAQ, OSTF1, CILK1, STAT3, ASB5, CAMK1D, STK4, ANKRD20A2P, HSPA4,
CLK1, TUBB8, SNCAIP, TUBA3C, CSNK2A3, ELK3, SQSTM1, CASP7, TUBA4B, FEM1C, CHFR, CASP14, ANKRD24, ETS2, PPP1R13B, KRIT1, ERBB3, ARX, CDK9, CDK1, SLF1, PHKG1, ANKFN1, ANKDD1B, POTEI,
CAMTA1, ANKK1, ACAP3, GRK5, ANKRD44, PRICKLE1, DYRK4, KALRN, GABPB2, RB1, TP53RK, SRPK2, POLR1G, RELB, CLIP3, ANKRD36C, FN1, PAK6, POTEA, ASB18, MAP2K5, AKAP13, KANK2, ANKRD20A4P, ZDHHC17,
TRIM28, ANKRD13C, RAG1, ABLIM2, ASB9, CAMKV, ANKRD31, ANKRD16, DDR2, WTIP, GRK1, DGKI, SRC, HSPA5, PDPK2P, MAPK4, KANK4, SBK2, CASKIN1, GPANK1, AGAP2, EHMT1, APP, ANKRD49, ANKRD6,
PSMD4, TRPC7, ASAP1, FTH1, NOTCH3, TUBA8, FEM1B, FANK1, SOWAHD, PRKY, ANKRD63, AGAP11, CDC42BPG, ASB14, PCGF6, TEX14, PRKCI, ANK3, NOTCH1, FHL2, CAPZA2, ANKEF1, ANKRD13A, PRKCA, PAK4,
ANK2, CDK14, CDKN2A, STK32C, ANKRD52, ANKRD18A, PRKCE, CDK11B, NFKBIE, UBC, HACE1, ANKS1A, A8MQB9, ACBD6, ANKIB1, ANKRD30BL, CDKL1, BRCA1, RBPJ, PPP1R12B, ANKRD12, MYO3B, CASP3, KIAA1217, ISG15,
ASB4, POTEH, PAK1, NOTCH2, CASP8, CSNK1E, CASP1, ASB6, DST, MPHOSPH8, BARD1, POTEB2, CDKN2C, TUBB2B, PKN2, TRPC1, PPP1R16A, ANKRD46, TNIK, ANKDD1A, ANKRD62, BCOR, ANKRD20A8P, CDK20, ANK1,
MAP3K6, FEM1A, ANKHD1, NFATC3, GLS

Set: Orf virus ORF128 ankyrin repeat protein
